Gene list: regulation of chondrocyte differentiation
Species: Homo sapiens
Database: Harmonizome dataset GO Biological Process Annotations 2023
Description: Any process that modulates the frequency, rate or extent of chondrocyte differentiation. (Gene Ontology, GO_0032330)
Link: http://amigo.geneontology.org/amigo/term/GO_0032330
Set type: biological process
Association: gene-biological process associations from curated gene annotations
Measurement: association by literature curation

Genes (26):
- ACVRL1 (activin A receptor like type 1)
- ADAMTS12 (ADAM metallopeptidase with thrombospondin type 1 motif 12)
- ADAMTS7 (ADAM metallopeptidase with thrombospondin type 1 motif 7)
- BMPR1B (bone morphogenetic protein receptor type 1B)
- CHADL (chondroadherin like)
- EFEMP1 (EGF-like fibulin extracellular matrix protein 1)
- GDF5 (growth differentiation factor 5)
- GDF6 (growth differentiation factor 6)
- GREM1 (gremlin 1, DAN family BMP antagonist)
- HOXA11 (homeobox A11)
- LOXL2 (lysyl oxidase like 2)
- MBOAT2 (membrane bound glycerophospholipid O-acyltransferase 2)
- MDK (midkine)
- NKX3-2 (NK3 homeobox 2)
- PKDCC (protein kinase domain containing, cytoplasmic)
- PTHLH (parathyroid hormone like hormone)
- PTPN11 (protein tyrosine phosphatase non-receptor type 11)
- SCIN (scinderin)
- SNAI2 (snail family transcriptional repressor 2)
- SOX5 (SRY-box transcription factor 5)
- SOX6 (SRY-box transcription factor 6)
- SOX9 (SRY-box transcription factor 9)
- TGFBR1 (transforming growth factor beta receptor 1)
- TRPS1 (transcriptional repressor GATA binding 1)
- WNT9A (Wnt family member 9A)
- ZBTB16 (zinc finger and BTB domain containing 16)
